Organism: Homo sapiens
Source: miEAA, miRWalk GO mature

microRNAs (13):
hsa-miR-34a-5p, hsa-miR-26b-5p, hsa-miR-30c-5p, hsa-miR-124-3p, hsa-miR-9-5p, hsa-miR-125b-5p, hsa-miR-148b-3p, hsa-let-7d, hsa-miR-335-5p, hsa-miR-122-5p, hsa-miR-320a-3p, hsa-miR-504-5p, hsa-miR-193b-3p

microRNA set: GO0042417 dopamine metabolic process
